SCD (Homo sapiens): relations recorded in MSigDB transcription factor motif sets

SCD has its expression controlled by LEF1; MAZ; NR3C1; SOX9.